# d1-hESC-Up-all

Organism: Homo sapiens
Source: Enrichr library Enrichr Users Contributed Lists 2020
Set type: gene lists contributed by users
Resource: https://maayanlab.cloud/Enrichr

Genes (791):
ABCD1, FAM171A1, CELSR2, NRP2, FREM1, TNFRSF12A, TCAP, MED10, PPARGC1B, FKBP4, BCR, SH3BGRL, FZD2, ACE2, AP2B1, ADAD2, USP3, ATP7B, SLC47A1, WNK4, G6PD, ABLIM1, NOS3, FOXI2, GRK5,
IL6ST, RBM20, CABLES1, ARHGAP24, MAFB, CER1, ITGAM, EBI3, APOBEC3H, KLF6, SIPA1, FOLH1, PDE4D, LEPR, DAD1, PLK2, CHMP4C, MZT2B, PCSK5, PRDM5, PRDX4, WDR1, SERPINE1, TMEM64, IGFBP6,
MAGEB6, CDC42EP4, MOSPD1, SLC25A43, WNT7A, ACTG1, DCX, NET1, TRBC1, ADAMTSL3, CDC42EP1, ALDH1L2, CXCL6, IL24, PSMC3, LSS, HYAL2, ATP1A3, PRKCG, DYNLRB1, IL13RA1, ID1, RHOC, LY96, DUSP4,
ACTG2, OCLN, WLS, TAGLN2, FOXQ1, PTER, PPP1R2B, TFPI, ARMCX5-GPRASP2, LIMK1, LAMA4, TLR6, TSC22D3, CAV1, VWF, LAMTOR5, CNN1, SOX14, CHML, PPCS, ATP2A3, ERP29, SPOCD1, RSF1, ANO4,
ARL2BP, ZEB1, CBR3, KATNBL1, FASN, EPB41L3, JUNB, CDK6, HFM1, SERPING1, MMP9, PRR14L, CXCL2, CLIC1, CLIP2, ASNS, GJB3, LMNA, KRT18, PHC2, PERP, DMTN, TGFB1I1, KRT16, ERBB4,
AMD1, NUCKS1, HMX1, HCN4, SFXN3, DDIT4, ADGRF3, CH25H, KDSR, PLEKHG5, F3, PRKCQ, KIF26B, OAF, VIM, COLEC12, OPTN, TMEM178B, ABCA1, DSE, CKS1B, ALDH2, CEMIP, KIF1A, CYP27A1,
ARHGAP10, ELOB, THRB, SKP1, ADM, RND1, TGFBRAP1, COX6A1, SHB, TRIM34, PRDM13, MTMR12, PRKDC, PLSCR1, CKB, ZMYM2, RHOBTB3, SLC46A1, MIAT, SPRR3, AIDA, TMEM258, ZFP57, ARMCX2, DDIT4L,
RABEPK, LOXL4, RBMS2, AEBP1, RPL23, PLCD3, EMILIN2, TOX2, AK6, CLCF1, GCNT2, CXCR5, STOM, HIVEP3, FAS, WT1, PCNA, TGIF1, TXN, IRAK1BP1, BOK, GPRASP2, CNTN2, CDX1, FDFT1,
IGFBP7, CXCL1, PRR5L, CNN2, SLC2A6, KCNG1, ERI1, EGFR, ADK, UNC13A, GATA3, ZFP36L1, KLK6, GTF3C1, CD9, PRSS2, SESN2, COPA, SMOC1, IL17C, GPRC5A, CXCL3, AP2M1, SULT4A1, ITGB3,
MFAP3L, ATP5F1D, COL4A2, SLC29A1, FLNC, STBD1, FOXD1, ULBP3, SPHK1, TMA7B, PITX2, EFNB2, NPAS3, CXCR4, MATN3, GUCA1ANB-GUCA1A, SELENOS, AHNAK2, GABRG3, NFKB1, CCND1, TCF24, DNAJC22, CHAC1, CSF1R,
MAFF, IER5L, PCDH8, ZC3H12A, TNFRSF9, CACNB3, MFRP, VPS4A, OGT, USP33, IL11, GPR37, LRIG3, WEE1, ADM2, ABL1, PRRX1, CYP2S1, PLXNA2, PTPRN, PRKX, TFF1, HDAC9, PLOD3, MAP3K8,
IL15RA, BIRC6, COL5A1, ARHGAP6, TDRD7, FRMD6, RNF111, PDK1, EPHX4, ULBP1, TGM2, FGF8, MYOF, PRSS3, COL22A1, DEK, INHBE, MYOCD, KIF1C, ABR, CRYBG1, ANXA1, ECM1, RIPOR1, GADD45A,
PNN, SOX17, BACH2, DIO3, TJP3, FOXF2, ANXA2, PHLDA2, SYTL5, SPNS2, RBM24, RNF187, DYRK2, IER3, RTKN, TMA7, TBXT, PDLIM2, COL5A3, ARL4D, F2RL1, PHF24, SPSB1, ISG20, AHNAK,
TAC1, TSPYL2, EOMES, SP9, RIC8A, TBX5, FOXL1, TUFT1, FAM167A, BMPR1A, PTK7, MLLT11, WTIP, PRSS23, PABPC3, DGKA, GYPC, PNMA2, CYP1B1, DCP1A, ANXA2P2, POR, PRKAG2, CAB39, TMPRSS11E,
SEMA7A, CDH2, ATOX1, COL11A1, CCNI, SLC34A2, PPP1CC, SGMS2, TUBB3, DCLK1, RNF43, TUBA1B, SMC4, IKZF4, SAMD4A, ROR2, RUNX3, LOXL2, ACACB, KIFC3, IGSF8, CLPP, PTGS2, EFNA2, ANKRD1,
NIPA1, NCR1, FBXL7, PXDC1, ATP6V1E1, TRB, FBN2, GLIPR1, PPARGC1A, FGF1, FOXP4, CENPE, B4GALT1, ATP5MF, HNF4A, STC1, PRRC2A, SELL, ADRA1B, NEDD4, NATD1, EPHA2, RNF152, CIRBP, IGFBP5,
NFKB2, MSX2, NAP1L3, SLCO2A1, NOX4, TNFRSF1A, PDE4B, EIF4EBP1, NABP1, WNT1, LAMC2, SP5, IFFO2, CAPN2, ANP32B, CDRT4, TMEM88, NFATC2, GRM4, PGAM5, ZFHX2, ACTN1, STC2, SHMT2, PSMD9,
RCAN1, NDUFAF2, SLC6A9, GPC3, ALDH3A2, FZD10-AS1, SMOX, TLN2, FOSL2, PPP1R2P1, WNT10B, IL18R1, GRINA, C5, MAP3K13, ATP6V0E1, SMARCC1, SLC47A2, MZT2A, B2M, ATXN2L, ELF2, TFAP2C, TRIB3, RTN4RL1,
FAM204A, GAS5, NTNG1, FOXA1, PPIC, ADD2, PTHLH, APOBEC3F, LIG1, JAG1, KLF5, ADGRL4, PCK2, HLX, TTC29, MAGEB6B, RBP1, IFRD1, FOS, PLXND1, PRSS1, HHEX, UBE2D2, TNFSF11, SCARF1,
CBFA2T3, BNC1, TOM1L1, CLTC, CD177, TLR4, PTP4A2, RHOB, BBS4, S100A16, LAMB1, ANXA5, ERBB2, CDK4, NKTR, JDP2, GREM1, ATP6V1B2, EYA2, MMP1, CSDC2, LASP1, NPPB, ZNF800, AFF2,
ITGA2, C1QTNF5, S100A2, TUBB2A, ID2, HMG20B, CXCL12, SPP1, MIXL1, EMP3, THSD7A, APOBEC3B, VEGFA, GNPDA1, TMEM40, LIPG, RPUSD1, PTPRH, PPIA, GADD45B, ARL14, NKX1-2, CTSA, ALDH1A3, FADS3,
NDRG1, PABPC1, RBM41, RHOA, CPS1, FAM171B, PRICKLE3, GPN1, CXCL5, GAD1, TRIM44, ZEB2, PDSS1, VGF, LONRF3, RFTN1, GIPC1, CYGB, SIM2, POU3F1, CALM3, NOG, GUCA1A, ZNF853, BEAN1,
MTHFD1L, SH3RF2, GPAT3, PRKAR2B, MFAP5, ATF4, CEBPB, TMEM50A, APOBEC3D, PCSK6, PTMS, BNIP2, CDH11, SLC39A1, CAVIN1, GPR39, CPM, EPHB1, SAMD14, CD8A, SUCLG1, TCF7, MICAL2, ARHGAP33, CAV2,
EIF4B, CC2D1B, GJB2, DHX9, SH2B3, FLRT2, CXCL14, IL17RD, ACADVL, ITGAV, ACVR1, NOX3, RGS3, BDKRB2, SUSD1, SFN, GABRA5, PRKCD, MRGPRF, CHST8, ELK3, LMNB2, FGF17, MEIS1, ACAT2,
FZD10, SOWAHC, TSEN15, PALLD, NREP, TRPC4, LEFTY2, GPS2, FGF18, MAFK, CNTNAP2, RPL14, SQSTM1, CUEDC1, OLFM2, DDX25, GSC, BHLHE40, ZFAT, ISL2, PAPPA, FIGNL2, MYL12B, EEF1D, ICAM1,
SLFN11, CBFB, NPAS2, NAV3, SERPINE2, GPR19, CCDC124, DACT1, NRGN, ERICH2, IL10RA, TMOD3, FRY, FLCN, CD99, NME4, CDK17, ANK1, RPS6KA4, LINC00261, ST8SIA2, ZBTB10, MT1X, GSTO1, TRIM47,
ESYT1, FBP1, G0S2, PCDH10, ST6GAL1, B4GALT5, SLC1A4, CORO1C, PLCG1, APOE, CIMIP2B, ACE, NR6A1, ESAM, PLAUR, NDRG2, CALB1, TNC, SOX18, PLK3, FST, RAI1, ARSJ, FOXM1, PPP1R2,
SCAMP5, DBP, TGFB1, PRSS3P2, MGAT4B, LGI4, FGD1, FOSL1, ATRX, TMEM154, SLC22A3, UPP1, ITGA3, SH2D5, ACKR3, KRT19, GRIK4, FOLH1B, SLC40A1, LHX1, ID3, BTBD6, RASD2, DAPK3, PRKY,
UAP1L1, STX16, ZDHHC18, CALD1, PPP2R2B, TUBB4B, HACD1, S100A3, CCSER1, PLAU, KLHDC8A, APOBEC3G, AKR1B1, AADACL3, ACVR2B, NIPAL4, MMP10, DACH1, LSAMP, CPA4, PRICKLE2, ITPRIPL2, CHRNA9, DAP, BCL2L1,
MYL12A, ATL3, ZNF106, SLFN13, LGALS1, SGK1, KLF2, GPT2, ABCA13, EPHB6, GRPR, ZNF292, MLX, ANXA3, CFL1, BGLAP, MYL4, NXPH4, MT2A, NELFE, KCNF1, CASP3, DNAJB6, SNX5, CASZ1,
DMBX1, ENTPD2, COL8A1, MATR3, NGF, PLEKHB2, MSRB3, SPAG1, PSME3, LGR5, PLIN2, SLC7A5, GAL, HBEGF, FAM43A, LCK, BARX1, SOX15, ACTB, TRBC2, ALPK2, BEST3, LAMP3, SOAT1, WNT9A,
FAM174B, CSNK1A1, GALE, CALCOCO2, COL4A1, PYHIN1, KLF10, GPER1, MNDA, ACACA, KCNA6, DDR1, CDC42, ULBP2, TPPP3, DENND3
